AC100791.1
Homo sapiens, miEAA, NPInter precursor

microRNAs (3):
hsa-mir-181d, hsa-mir-32, hsa-mir-421
